# resistance to chemicals: decreased (hydrogen peroxide)

Organism: Candida albicans SC5314
Source: Candida Genome Database phenotype annotations

Genes whose perturbation gives this phenotype (24):
- CAP1 (DNA-binding transcription factor): null, homozygous diploid, classical genetics PMID:20608985
- ULP2 (SUMO protease): null, homozygous diploid, classical genetics, solid YPD medium with 6 mM H2O2 PMID:36574460
- RAS2 (Ras2p): null, homozygous diploid, classical genetics PMID:19788542
- PEX8 (Pex8p): overexpression, homozygous diploid, classical genetics PMID:41874383
- ALI1 (Ali1p): null, homozygous diploid, classical genetics PMID:26087349
- MCI4 (Mci4p): null, homozygous diploid, classical genetics PMID:26087349
- TIP41 (Tip41p): null, homozygous diploid, classical genetics PMID:37740510
- CAALFM_C101010WA (uncharacterized protein): null, homozygous diploid, classical genetics PMID:26087349
- CCP1 (cytochrome-c peroxidase): null, homozygous diploid, classical genetics PMID:29031807
- RAS1 (Ras family GTPase): null, homozygous diploid, classical genetics PMID:19788542
- SOH1 (Soh1p): null, homozygous diploid, classical genetics PMID:22496666
- SUR7 (Sur7p): null, homozygous diploid, classical genetics PMID:22202230
- LPD1 (dihydrolipoyl dehydrogenase): null, homozygous diploid, classical genetics PMID:20601046
- NUO2 (Nuo2p): null, homozygous diploid, classical genetics PMID:26087349
- HOG1 (mitogen-activated protein kinase): null, homozygous diploid, classical genetics PMID:20608985
- DSE1 (Dse1p): null, heterozygous diploid, classical genetics PMID:21760783
- RTT109 (H3 histone acetyltransferase): null, homozygous diploid, classical genetics PMID:20080646
- VPS51 (Vps51p): null, homozygous diploid, large-scale survey PMID:24363364
- CAALFM_CR10140WA (uncharacterized protein): null, homozygous diploid, classical genetics PMID:26087349
- HWP2 (Hwp2p): null, heterozygous diploid, classical genetics PMID:20869222; null, homozygous diploid, classical genetics PMID:20869222
- PRN1 (Prn1p): null, homozygous diploid, classical genetics, peroxide at 80 mM and 100 mM for 2-10 min PMID:34609160
- SRB9 (Srb9p): null, homozygous diploid, classical genetics PMID:22496666
- VPS15 (ubiquitin-binding serine/threonine protein kinase): null, homozygous diploid, large-scale survey PMID:24363364
- NUM11: null, homozygous diploid, classical genetics PMID:40531863

Parent terms: is a resistance to chemicals: decreased
